# sick sinus syndrome 1

Organism: Homo sapiens
Source: GenCC gene-disease validity submissions

Genes (1):
- SCN5A (sodium voltage-gated channel alpha subunit 5): strong (autosomal recessive, Labcorp Genetics (formerly Invitae)) PMID:3285098 PMID:10690282; limited (autosomal dominant, Labcorp Genetics (formerly Invitae)) PMID:14523039 PMID:15910881

Identifier: MONDO:0024562
